TRIM28_U2OS_hg19_1 (part 3 of 3)
Homo sapiens, Harmonizome dataset ENCODE Transcription Factor Binding Site Profiles

Set type: transcription factor binding site profile
Association: gene-transcription factor binding site profile associations by binding of transcription factor near transcription start site of gene in cell line
Measurement: transcription factor DNA-binding by ChIP-seq

Genes, continued:
RASL11A, RASSF3, RASSF6, RASSF9, RAVER1, RB1CC1, RBBP4, RBBP5, RBBP6, RBBP8, RBBP9, RBCK1, RBIS, RBL1, RBL2, RBM10, RBM12, RBM12B, RBM12B-AS1, RBM14, RBM14-RBM4, RBM15, RBM15B, RBM19, RBM22,
RBM23, RBM25, RBM26, RBM26-AS1, RBM27, RBM28, RBM3, RBM33, RBM34, RBM39, RBM42, RBM43, RBM45, RBM48, RBM4B, RBM5, RBM7, RBM8A, RBMS1, RBMS2, RBMS3, RBMXL1, RBP1, RBPJ, RBSN,
RC3H2, RCAN1, RCAN3, RCAN3AS, RCC1, RCC2, RCCD1, RCHY1, RCL1, RCN1, RCN2, RDH10, RDH11, RDH13, RDH14, RDX, RECQL, RECQL5, REEP3, REL, RELA, RELCH, RELL1, REPIN1, REPS1,
RER1, RERG, RESF1, RETREG1, RETREG2, RETREG3, RETSAT, REV1, REV3L, REX1BD, REXO1, REXO2, REXO4, RFC1, RFC4, RFESD, RFFL, RFK, RFPL2, RFTN2, RFX1, RFX2, RFX5, RFX7, RFXANK,
RGL1, RGL2, RGL3, RGMB, RGS10, RGS16, RGS17, RGS2, RGS5, RHBDD1, RHBDD3, RHEBL1, RHNO1, RHOA, RHOBTB2, RHOBTB3, RHOC, RHOD, RHOF, RHOG, RHOJ, RHOQ, RHOT1, RHPN1, RHPN1-AS1,
RIBC1, RIC8A, RIC8B, RIDA, RIF1, RILP, RILPL2, RIMOC1, RIMS2, RIN2, RIOK1, RIOK2, RIOK3, RIPK2, RIPK4, RIPOR3, RITA1, RLF, RLIG1, RMC1, RMDN3, RMI1, RMND1, RMND5B, RMRP,
RNASE4, RNASEH1, RNASEH2A, RNASEH2B, RNASEH2C, RNASEK, RNASEK-C17orf49, RNASEL, RNASET2, RND2, RND3, RNF11, RNF113A, RNF115, RNF121, RNF122, RNF125, RNF13, RNF135, RNF138, RNF138P1, RNF139, RNF141, RNF144B, RNF145,
RNF146, RNF149, RNF150, RNF157, RNF167, RNF182, RNF183, RNF187, RNF19B, RNF207, RNF213, RNF217, RNF217-AS1, RNF220, RNF25, RNF34, RNF38, RNF41, RNF43, RNF44, RNF5P1, RNF6, RNFT1, RNGTT, RNPC3,
RNPEP, RNPS1, RNU11, RNU12, RNU4ATAC, RNU6ATAC, RO60, ROCK1, ROCK2, ROR2, RORB, RP1L1, RP2, RP9, RP9P, RPA2, RPA3, RPAIN, RPAP1, RPAP2, RPF1, RPF2, RPGR, RPH3AL, RPIA,
RPL10, RPL10A, RPL11, RPL12, RPL13A, RPL13AP17, RPL13AP5, RPL15, RPL17, RPL17-C18orf32, RPL18, RPL18A, RPL19, RPL21, RPL21P28, RPL22, RPL22L1, RPL23, RPL23A, RPL24, RPL26, RPL26L1, RPL27, RPL27A, RPL28,
RPL29, RPL3, RPL31, RPL32, RPL32P3, RPL34, RPL35A, RPL36, RPL36A, RPL36A-HNRNPH2, RPL36AL, RPL37, RPL37A, RPL38, RPL39, RPL39L, RPL4, RPL41, RPL5, RPL6, RPL7, RPL7L1, RPLP0, RPLP1, RPLP2,
RPN2, RPP14, RPP25, RPP25L, RPP30, RPP40, RPPH1, RPRD1A, RPRD2, RPRM, RPS10, RPS10-NUDT3, RPS11, RPS12, RPS13, RPS14, RPS15, RPS15A, RPS16, RPS19, RPS19BP1, RPS20, RPS24, RPS25, RPS26,
RPS27, RPS27A, RPS28, RPS29, RPS3, RPS3A, RPS4X, RPS5, RPS6, RPS6KA1, RPS6KA3, RPS6KA5, RPS6KB1, RPS6KB2, RPS6KC1, RPS7, RPS8, RPS9, RPSA, RPTOR, RRAGA, RRAS, RRM1, RRM2, RRM2B,
RRN3P1, RRP15, RRP1B, RRP8, RRP9, RRS1, RSAD1, RSBN1, RSF1, RSL1D1, RSL24D1, RSPH3, RSPH4A, RSPO2, RSRC1, RSRC2, RSRP1, RSU1, RTBDN, RTEL1, RTEL1-TNFRSF6B, RTKN, RTKN2, RTL10, RTL8A,
RTL8C, RTL9, RTN3, RTN4, RTN4IP1, RTTN, RUBCN, RUBCNL, RUFY2, RUFY3, RUNDC3B, RUNX1, RUSC1-AS1, RUSC2, RUSF1, RUVBL1, RUVBL2, RWDD1, RWDD2A, RWDD2B, RYK, S100A1, S100A10, S100A11, S100A13,
S100A2, S100A4, S100P, S100PBP, S1PR1, S1PR5, SAC3D1, SACK1D, SACK1G, SACM1L, SACS, SAE1, SAFB, SAFB2, SAMD13, SAMD4B, SAMD5, SANBR, SAP130, SAP18, SAP30, SAP30BP, SAR1A, SAR1B, SARAF,
SARNP, SARS1, SARS2, SART3, SASH1, SASS6, SAT1, SATB1, SATB2, SAV1, SAYSD1, SBDSP1, SBF2, SBK1, SC5D, SCAF1, SCAF11, SCAF4, SCAF8, SCAI, SCAMP1, SCAMP2, SCAMP3, SCAMP4, SCAND1,
SCAND3, SCARNA2, SCARNA27, SCD, SCFD1, SCG5, SCGB1A1, SCIN, SCMH1, SCML1, SCN3B, SCN4B, SCN9A, SCNM1, SCNN1A, SCPEP1, SCRN2, SCRN3, SCT, SCUBE3, SCYL3, SDAD1, SDC2, SDCCAG8, SDE2,
SDF2, SDHAF1, SDHAF2, SDHAF3, SDHAF4, SDHAP3, SDHB, SDHD, SDR39U1, SDSL, SEC11A, SEC13, SEC14L5, SEC22A, SEC22B, SEC22C, SEC23B, SEC23IP, SEC24A, SEC24C, SEC24D, SEC61B, SEC61G, SECISBP2, SECISBP2L,
SECTM1, SELENBP1, SELENOF, SELENOH, SELENOI, SELENOK, SELENOM, SELENON, SELENOP, SELENOT, SEM1, SEMA3A, SEMA4B, SEMA6A, SENP1, SENP3, SENP3-EIF4A1, SENP7, SENP8, SEPHS2, SEPSECS, SEPTIN11, SEPTIN2, SERAC1, SERBP1,
SERF2, SERF2-C15ORF63, SERGEF, SERINC1, SERINC3, SERINC5, SERP1, SERPINB6, SERPINE1, SERPINF1, SERPINH1, SERPINI1, SERTAD1, SERTAD3, SERTM2, SESN1, SESN2, SESN3, SET, SETBP1, SETD1A, SETD2, SETD4, SETD5, SETD6,
SETD7, SETD9, SETDB2, SETMAR, SEZ6L2, SF1, SF3A1, SF3A2, SF3A3, SF3B1, SF3B2, SF3B3, SF3B4, SF3B5, SF3B6, SFI1, SFR1, SFRP4, SFSWAP, SFT2D2, SFT2D3, SFTA1P, SFXN2, SFXN3, SFXN5,
SGCZ, SGK1, SGMS1, SGMS2, SGO2, SGPL1, SGPP2, SGSH, SGSM1, SGSM2, SGTA, SGTB, SH2B1, SH2D5, SH3BGR, SH3BGRL3, SH3GL1, SH3GL3, SH3GLB1, SH3RF2, SH3TC1, SHB, SHC1, SHC2, SHC3,
SHC4, SHF, SHISA2, SHLD2, SHMT2, SHOC2, SHPK, SHPRH, SHQ1, SHTN1, SIAH1, SIDT2, SIGMAR1, SIK2, SIK3, SIKE1, SIM2, SIN3A, SIN3B, SINHCAF, SIPA1L3, SIRAL2, SIRT2, SIRT3, SIRT4,
SIRT5, SIRT6, SIX1, SIX4, SIX5, SKA1, SKA2, SKA3, SKAP2, SKIC3, SKIC8, SKIDA1, SKP2, SLAIN1, SLAIN2, SLBP, SLC10A7, SLC11A2, SLC12A2, SLC12A4, SLC13A4, SLC13A5, SLC16A1, SLC16A10, SLC16A13,
SLC16A14, SLC16A2, SLC16A4, SLC16A5, SLC16A6, SLC17A5, SLC18B1, SLC19A2, SLC1A1, SLC1A3, SLC22A15, SLC22A17, SLC22A3, SLC22A4, SLC25A11, SLC25A12, SLC25A15, SLC25A16, SLC25A19, SLC25A20, SLC25A21, SLC25A22, SLC25A23, SLC25A24, SLC25A28,
SLC25A30, SLC25A32, SLC25A35, SLC25A36, SLC25A38, SLC25A39, SLC25A40, SLC25A44, SLC25A45, SLC25A46, SLC25A51, SLC25A53, SLC25A6, SLC26A11, SLC26A6, SLC27A4, SLC29A2, SLC29A3, SLC2A1, SLC2A11, SLC2A12, SLC2A13, SLC2A4, SLC2A4RG, SLC30A5,
SLC30A6, SLC30A7, SLC30A9, SLC31A1, SLC33A1, SLC33A2, SLC35A1, SLC35A3, SLC35A4, SLC35A5, SLC35B1, SLC35B3, SLC35B4, SLC35D1, SLC35D4, SLC35E1, SLC35E2B, SLC35E4, SLC35F1, SLC35F2, SLC35F6, SLC35G1, SLC35G2, SLC36A1, SLC36A4,
SLC37A3, SLC38A1, SLC38A2, SLC38A6, SLC38A8, SLC38A9, SLC39A1, SLC39A13, SLC39A3, SLC39A6, SLC39A8, SLC39A9, SLC3A2, SLC40A1, SLC41A1, SLC41A3, SLC44A1, SLC44A2, SLC44A3, SLC45A4, SLC46A1, SLC49A4, SLC4A1AP, SLC4A2, SLC4A4,
SLC50A1, SLC5A11, SLC5A6, SLC60A2, SLC61A1, SLC6A15, SLC6A5, SLC71A1, SLC7A11, SLC7A2, SLC7A6, SLC7A6OS, SLC9A1, SLC9A8, SLC9A9, SLC9B2, SLC9D1, SLCO4C1, SLCO5A1, SLEAR, SLF2, SLFN11, SLFN12, SLFN5, SLIRP,
SLIRP-OT1, SLITRK1, SLITRK5, SLITRK6, SLK, SLMAP, SLN, SLTM, SLX4IP, SLX9, SMAD1, SMAD3, SMAD5, SMAD5-AS1, SMAD6, SMAD9, SMAP1, SMAP2, SMARCA2, SMARCA4, SMARCAD1, SMARCAL1, SMARCB1, SMARCC1, SMARCC2,
SMARCD1, SMARCD2, SMARCD3, SMC1A, SMC2, SMC3, SMC4, SMC5, SMCO4, SMCR5, SMCR8, SMDT1, SMG1, SMG5, SMG6, SMG7, SMG7-AS1, SMG8, SMG9, SMIM10L2A, SMIM12, SMIM13, SMIM14, SMIM15, SMIM20,
SMIM26, SMIM3, SMIM5, SMIM7, SMIM8, SMOC1, SMPD1, SMPD2, SMPDL3A, SMPDL3B, SMU1, SMURF2, SMYD5, SNAI1, SNAI2, SNAI3, SNAP23, SNAP25, SNAP29, SNAP47, SNAP91, SNAPC2, SNAPC4, SNAPC5, SNCA,
SNCG, SND1, SNED1, SNHG1, SNHG12, SNHG15, SNHG29, SNHG3, SNHG32, SNHG4, SNHG5, SNHG6, SNHG8, SNIP1, SNORA13, SNORA14B, SNORA16A, SNORA21, SNORA24, SNORA37, SNORA3A, SNORA44, SNORA50C, SNORA57, SNORA6,
SNORA61, SNORA67, SNORA70, SNORA71D, SNORA74B, SNORA7A, SNORA84, SNORA9, SNORD101, SNORD103B, SNORD104, SNORD105, SNORD12, SNORD12B, SNORD12C, SNORD139, SNORD15A, SNORD18A, SNORD1A, SNORD1B, SNORD1C, SNORD2, SNORD22, SNORD25, SNORD26,
SNORD27, SNORD28, SNORD30, SNORD31, SNORD35A, SNORD35B, SNORD36A, SNORD36C, SNORD38A, SNORD38B, SNORD42A, SNORD42B, SNORD43, SNORD44, SNORD45A, SNORD45C, SNORD46, SNORD48, SNORD49A, SNORD49B, SNORD4B, SNORD50A, SNORD50B, SNORD54, SNORD55,
SNORD58A, SNORD58B, SNORD58C, SNORD59A, SNORD60, SNORD74, SNORD75, SNORD76, SNORD77, SNORD83A, SNPH, SNRNP25, SNRNP27, SNRNP35, SNRNP40, SNRNP70, SNRPA, SNRPA1, SNRPB, SNRPB2, SNRPC, SNRPD1, SNRPD2, SNRPD3, SNRPE,
SNRPF, SNRPG, SNTA1, SNTB1, SNU13, SNUPN, SNW1, SNX1, SNX10, SNX14, SNX15, SNX17, SNX19, SNX21, SNX3, SNX30, SNX4, SNX5, SNX6, SNX9, SOAT1, SOBP, SOCS4, SOD2, SOD3,
SON, SORBS1, SORCS1, SOST, SOX4, SOX5, SP1, SP110, SP3, SP9, SPACA5, SPACA9, SPAG16, SPAG17, SPAG4, SPAG5, SPAG5-AS1, SPAG7, SPAG8, SPAG9, SPARC, SPART-AS1, SPAST, SPATA12, SPATA17,
SPATA18, SPATA24, SPATA2L, SPATA4, SPATA7, SPATS2, SPC24, SPCS1, SPCS2, SPDL1, SPECC1, SPECC1L, SPEF2, SPEG, SPEN, SPEN-AS1, SPG11, SPG21, SPHK1, SPHK2, SPIN1, SPIN2B, SPIRE2, SPMIP3, SPMIP5,
SPNS1, SPOCK2, SPOP, SPOUT1, SPR, SPRED1, SPRED2, SPRED3, SPRY1, SPRY2, SPRY3, SPRY4, SPRYD3, SPRYD4, SPRYD7, SPSB1, SPSB2, SPTBN4, SPTLC1, SPTSSA, SPTSSB, SPTY2D1, SRA1, SRBD1, SRCAP,
SREBF1, SREBF2, SREK1, SREK1IP1, SRF, SRFBP1, SRGAP1, SRGAP3, SRP19, SRP54, SRP72, SRP9, SRPRA, SRPX2, SRR, SRRD, SRRM1, SRRM2, SRRM5, SRRT, SRSF1, SRSF10, SRSF11, SRSF12, SRSF2,
SRSF3, SRSF4, SRSF5, SRSF6, SRSF7, SRSF8, SRXN1, SS18, SS18L2, SSB, SSBP1, SSBP3, SSBP4, SSH2, SSR1, SSR3, SSRP1, SSTR4, SSU72, SSX2IP, ST13, ST20, ST20-AS1, ST20-MTHFS, ST3GAL2,
ST3GAL4, ST3GAL5, ST3GAL6, ST6GAL1, ST6GALNAC1, ST6GALNAC2, ST6GALNAC4, ST7-OT3, ST7L, ST8SIA1, ST8SIA4, STAG1, STAG3L4, STAM, STAM2, STAMBPL1, STARD10, STARD3, STARD3NL, STARD4, STARD7, STAT1, STAT2, STAT3, STAT4,
STAT6, STAU1, STC1, STIL, STIM1, STIM2, STING1, STK11IP, STK3, STK35, STK36, STK39, STK4, STK40, STMP1, STOML1, STOML2, STON1, STON1-GTF2A1L, STPG1, STPG2, STRADA, STRADB, STRAP, STRIP1,
STRN3, STT3A, STT3B, STX10, STX12, STX16, STX16-NPEPL1, STX17, STX18, STX2, STX3, STX4, STX8, STXBP3, STXBP4, STXBP5, STXBP6, SUCLA2, SUCLG1, SUCNR1, SUCO, SUDS3, SUFU, SUGCT, SUGP1,
SUGP2, SUGT1, SUGT1P3, SULF1, SULT1A2, SULT1C2, SULT1C4, SULT2A1, SULT2B1, SULT4A1, SULT6B1, SUMF1, SUMF2, SUMO1P3, SUPT16H, SUPT4H1, SUPT6H, SUPT7L, SUPV3L1, SURF6, SUV39H2, SUZ12, SUZ12P1, SVIP, SWAP70,
SWSAP1, SYAP1, SYCE2, SYCP2L, SYF2, SYMPK, SYNCRIP, SYNE1, SYNE2, SYNGAP1, SYNGR4, SYNJ2, SYNJ2BP, SYNJ2BP-COX16, SYNPO2, SYNRG, SYP, SYPL2, SYS1, SYS1-DBNDD2, SYT11, SYT7, SYT9, SYTL1, SYTL5,
SYVN1, SZRD1, SZT2, TAB1, TAB3, TAC1, TACC2, TACO1, TADA3, TAF1, TAF10, TAF11, TAF12, TAF13, TAF15, TAF1B, TAF1D, TAF4B, TAF5, TAF6, TAF6L, TAF7, TAGLN2, TAMM41, TANC1,
TANGO2, TANGO6, TAOK1, TAOK2, TAPBPL, TARBP2, TARDBP, TARS1, TARS2, TAS1R1, TASOR, TASOR2, TASP1, TATDN1, TATDN2, TATDN3, TAX1BP1, TAX1BP3, TBC1D10B, TBC1D12, TBC1D13, TBC1D14, TBC1D15, TBC1D17, TBC1D19,
TBC1D2, TBC1D20, TBC1D22A, TBC1D23, TBC1D2B, TBC1D32, TBC1D4, TBC1D5, TBC1D8B, TBC1D9, TBCA, TBCB, TBCC, TBCD, TBCE, TBCEL, TBCK, TBL1X, TBL3, TBP, TBPL1, TBX18, TBX20, TBX3, TBX6,
TCAF1, TCAIM, TCEA1, TCEAL1, TCEAL8, TCEANC, TCEANC2, TCERG1, TCF21, TCF3, TCHP, TCIM, TCN2, TCP1, TCP11L1, TCP11L2, TCTA, TCTN1, TCTN3, TDG, TDP1, TDP2, TDRD3, TDRD7, TEAD2,
TEDC1, TEFM, TEN1, TEN1-CDK3, TENT2, TENT5A, TENT5B, TENT5C, TEP1, TERC, TERF2, TERF2IP, TES, TESK1, TESK2, TET1, TEX10, TEX12, TEX14, TEX19, TEX2, TEX264, TFAM, TFAP2A, TFAP4,
TFB1M, TFB2M, TFCP2, TFF1, TFG, TFIP11, TFPI, TFPT, TFRC, TGDS, TGFB2, TGFB3, TGFBR1, TGFBR2, TGIF2, TGIF2-RAB5IF, TGOLN2, TGS1, THADA, THAP1, THAP10, THAP11, THAP12, THAP2, THAP3,
THAP4, THAP5, THAP6, THAP7, THAP7-AS1, THAP8, THAP9, THBD, THBS1, THEM4, THEM6, THG1L, THNSL1, THOC1, THOC2, THOC5, THOP1, THRAP3, THSD1P1, THSD7A, THUMPD3, THYN1, TIA1, TIAL1, TIAM1,
TIGAR, TIGD1, TIGD2, TIGD4, TIGD6, TIGD7, TIMELESS, TIMM10, TIMM13, TIMM17A, TIMM17B, TIMM21, TIMM22, TIMM29, TIMM44, TIMM50, TIMM8A, TIMM8B, TIMM9, TIMMDC1, TINF2, TIPARP, TIPARP-AS1, TIPE3, TIPIN,
TIPRL, TIRAP, TJP1, TK1, TK2, TKT, TLCD1, TLCD4-RWDD3, TLCD5, TLE2, TLE4, TLL1, TLN1, TLR1, TLR3, TLR5, TLX3, TM2D1, TM2D2, TM7SF3, TM9SF4, TMA16, TMBIM4, TMBIM6, TMC7,
TMCO1, TMCO6, TMED1, TMED10, TMED2, TMED4, TMED5, TMED7, TMED7-TICAM2, TMED9, TMEFF2, TMEM100, TMEM101, TMEM102, TMEM105, TMEM106B, TMEM106C, TMEM109, TMEM11, TMEM115, TMEM116, TMEM126B, TMEM127, TMEM128, TMEM131,
TMEM131L, TMEM132A, TMEM132E, TMEM132E-DT, TMEM135, TMEM138, TMEM140, TMEM141, TMEM143, TMEM144, TMEM147, TMEM14A, TMEM14B, TMEM14C, TMEM161A, TMEM167B, TMEM17, TMEM170A, TMEM175, TMEM177, TMEM179B, TMEM18, TMEM181, TMEM183A, TMEM183BP,
TMEM184A, TMEM184C, TMEM187, TMEM192, TMEM198, TMEM198B, TMEM205, TMEM208, TMEM214, TMEM219, TMEM222, TMEM223, TMEM237, TMEM238, TMEM239, TMEM242, TMEM245, TMEM248, TMEM258, TMEM259, TMEM267, TMEM37, TMEM38A, TMEM39A, TMEM39B,
TMEM41A, TMEM41B, TMEM43, TMEM45A, TMEM51, TMEM51-AS1, TMEM52, TMEM53, TMEM59, TMEM60, TMEM62, TMEM63C, TMEM68, TMEM69, TMEM71, TMEM74, TMEM79, TMEM80, TMEM87A, TMEM87B, TMEM91, TMEM97, TMEM98, TMEM9B, TMOD1,
TMPO, TMT1A, TMT1B, TMTC2, TMTC3, TMTC4, TMUB2, TMX1, TMX3, TMX4, TNC, TNFAIP1, TNFAIP3, TNFAIP8, TNFRSF10B, TNFRSF10D, TNFRSF12A, TNFRSF19, TNFRSF1A, TNFSF15, TNFSF9, TNIK, TNKS, TNKS2, TNNI3,
TNPO1, TNPO2, TNPO3, TNS1, TOB1, TOB2, TOE1, TOGARAM1, TOM1, TOMM20, TOMM20L, TOMM22, TOMM34, TOMM40, TOMM40L, TOMM5, TOMM6, TOMM7, TOMM70, TOP2A, TOP3A, TOP3B, TOPORS, TOR1A, TOR1AIP1,
TOR1AIP2, TOR2A, TOR3A, TOX, TOX4, TP53, TP53BP1, TP53INP2, TP53RK, TP53TG1, TPBG, TPD52, TPD52L1, TPD52L2, TPGS1, TPGS2, TPH2, TPI1P2, TPK1, TPP1, TPP2, TPR, TPRA1, TPRKB, TPST1,
TPT1, TPX2, TRA2A, TRA2B, TRAF3IP2, TRAF3IP2-AS1, TRAF4, TRAF6, TRAF7, TRAFD1, TRAK2, TRAP1, TRAPPC1, TRAPPC10, TRAPPC12, TRAPPC13, TRAPPC2, TRAPPC3, TRAPPC4, TRAPPC6B, TRAPPC8, TRDMT1, TREML4, TRERF1, TRIAP1,
TRIB2, TRIM2, TRIM22, TRIM23, TRIM25, TRIM3, TRIM32, TRIM37, TRIM38, TRIM44, TRIM45, TRIM46, TRIM5, TRIM59, TRIM62, TRIM68, TRIM8, TRIM9, TRIOBP, TRIP10, TRIP11, TRIP12, TRIP4, TRIQK, TRIR,
TRMO, TRMT1, TRMT10A, TRMT11, TRMT112, TRMT13, TRMT2A, TRMT2B, TRMT44, TRMT5, TRMT61B, TRNAU1AP, TRPC4AP, TRPM4, TRPM6, TRPM7, TRPT1, TRUB1, TRUB2, TSACC, TSC1, TSC22D1, TSC22D4, TSEN2, TSEN34,
TSEN54, TSFM, TSG101, TSGA10, TSHZ2, TSKU, TSLIG1, TSLIG2, TSLIG3A, TSLIG3B, TSN, TSNAX, TSNAX-DISC1, TSNAXIP1, TSPAN12, TSPAN15, TSPAN17, TSPAN2, TSPAN31, TSPAN4, TSPYL1, TSPYL4, TSR1, TSR2, TSSC4,
TSSK6, TSTD2, TTBK2, TTC13, TTC14, TTC17, TTC19, TTC21A, TTC21B, TTC23, TTC23L, TTC27, TTC28, TTC28-AS1, TTC31, TTC32, TTC33, TTC38, TTC39B, TTC39C, TTC5, TTC7A, TTC8, TTC9B, TTC9C,
TTF2, TTI2, TTK, TTLL1, TTLL12, TTLL13, TTLL4, TTLL5, TUBA1A, TUBA1B, TUBA1C, TUBB2B, TUBB3, TUBD1, TUBE1, TUBG1, TUBGCP3, TUFM, TUFT1, TULP2, TUSC3, TUT1, TUT4, TUT7, TVP23B,
TWF2, TXLNA, TXLNB, TXLNG, TXN, TXN2, TXNDC11, TXNDC12, TXNDC15, TXNDC17, TXNDC9, TXNIP, TXNL1, TXNL4B, TXNRD2, TYK2, TYSND1, TYW1B, TYW2, TYW3, TYW5, U2AF2, U2SURP, UAP1, UBA52,
UBAC2, UBAC2-AS1, UBALD1, UBALD2, UBAP1, UBAP2, UBAP2L, UBASH3B, UBB, UBC, UBE2B, UBE2C, UBE2D3, UBE2D4, UBE2F, UBE2F-SCLY, UBE2G1, UBE2H, UBE2I, UBE2J1, UBE2K, UBE2L6, UBE2N, UBE2Q1, UBE2Q2P1,
UBE2R2, UBE2T, UBE2V1, UBE2V2, UBE2W, UBE3B, UBE3D, UBE4A, UBE4B, UBFD1, UBIAD1, UBL7, UBN2, UBOX5, UBP1, UBQLN1, UBQLN4, UBR1, UBR2, UBR3, UBR5, UBR7, UBTD1, UBTF, UBXN2A,
UBXN4, UBXN6, UBXN7, UCHL1, UCHL3, UCHL5, UCKL1, UCP2, UFC1, UFD1, UFL1, UFSP2, UGCG, UGDH, UGGT1, UGGT2, UGP2, UGT8, UIMC1, ULBP1, ULK1, ULK2, ULK4, UMPS, UNC13B,
UNC45A, UNC50, UNC5B, UNC5C, UNC5CL, UNC93B1, UNK, UPF1, UPF3B, UPRT, UQCC3, UQCC5, UQCC6, UQCR11, UQCRC1, UQCRC2, UQCRFS1, UQCRH, UQCRQ, URGCP, UROD, UROS, USB1, USE1, USF1,
USF3, USO1, USP1, USP12, USP15, USP22, USP24, USP28, USP3, USP30, USP31, USP32, USP34, USP35, USP36, USP37, USP38, USP39, USP4, USP43, USP44, USP45, USP47, USP48, USP49,
USP5, USP53, USP8, USP9X, USPL1, UST, UTP11, UTP15, UTP18, UTP23, UTP25, UTP3, UTP6, UTS2, UTS2B, UVRAG, UXS1, UXT, VAMP1, VAMP4, VANGL1, VAPA, VASH1, VAT1L, VCAN,
VCF1, VCF2, VCL, VCP, VCPIP1, VDAC1, VDAC2, VDAC3, VEGFA, VEZF1, VEZT, VGLL4, VIM, VIPAS39, VIRMA, VKORC1, VMA12, VMA22, VMAC, VMO1, VMP1, VOPP1, VPS13A, VPS13B, VPS25,
VPS26A, VPS26B, VPS26C, VPS28, VPS29, VPS33A, VPS35, VPS35L, VPS36, VPS37B, VPS45, VPS4B, VPS50, VPS54, VPS72, VPS8, VRK2, VRK3, VSIG10, VSNL1, VSTM2B, VSTM2L, VTA1, VTI1A, VTRNA1-1,
VTRNA1-2, VTRNA1-3, VWA3B, VWA5A, VWA5B1, VWC2L, WAC, WARS2, WASF1, WASF2, WASHC3, WASHC4, WASL, WBP1, WBP11, WBP1L, WBP2, WBP4, WDFY1, WDHD1, WDPCP, WDR11, WDR12, WDR13, WDR17,
WDR18, WDR24, WDR26, WDR27, WDR31, WDR33, WDR35, WDR36, WDR4, WDR41, WDR43, WDR44, WDR47, WDR48, WDR53, WDR54, WDR55, WDR5B, WDR6, WDR62, WDR7, WDR73, WDR74, WDR75, WDR81,
WDR83OS, WDR87, WDR88, WDR89, WDR93, WDSUB1, WEE1, WHAMM, WIPF2, WLS, WNK1, WNK3, WNT11, WNT2B, WRAP53, WRAP73, WRN, WRNIP1, WSB1, WSCD1, WTAP, WWOX, WWP1, WWTR1-AS1, XBP1,
XIST, XKR6, XKR8, XKR9, XPA, XPC, XPNPEP3, XPO1, XPO5, XPO6, XPO7, XPOT, XRCC5, XRN1, XRN2, XRRA1, XTBD1, XYLB, YAE1, YAP1, YARS1, YARS2, YBEY, YBX1, YBX3,
YDJC, YEATS2, YES1, YIF1A, YIF1B, YIPF2, YIPF3, YIPF4, YIPF5, YJU2, YJU2B, YLPM1, YME1L1, YOD1, YPEL2, YPEL3, YPEL5, YTHDC1, YTHDC2, YTHDF1, YTHDF2, YWHAB, YWHAE, YWHAQ, YWHAZ,
YY1AP1, ZBED11, ZBED3, ZBED4, ZBED5, ZBED8L, ZBTB1, ZBTB10, ZBTB11, ZBTB14, ZBTB2, ZBTB20, ZBTB25, ZBTB26, ZBTB37, ZBTB4, ZBTB40, ZBTB41, ZBTB43, ZBTB5, ZBTB6, ZBTB7B, ZC2HC1A, ZC2HC1C, ZC3H10,
ZC3H11A, ZC3H12D, ZC3H15, ZC3H3, ZC3H4, ZC3H6, ZC3H7A, ZC3HAV1, ZC3HC1, ZCCHC10, ZCCHC17, ZCCHC2, ZCCHC4, ZCCHC8, ZCCHC9, ZCRB1, ZCWPW1, ZDBF2, ZDHHC12, ZDHHC14, ZDHHC17, ZDHHC2, ZDHHC24, ZDHHC5, ZDHHC6,
ZEB2, ZEB2-AS1, ZFAND2B, ZFAND3, ZFAND4, ZFAND5, ZFAND6, ZFAS1, ZFAT, ZFC3H1, ZFHX2, ZFHX3, ZFHX4, ZFP1, ZFP14, ZFP30, ZFP37, ZFP64, ZFP69, ZFP69B, ZFP90, ZFP91, ZFP91-CNTF, ZFR, ZFR2,
ZFYVE16, ZFYVE19, ZFYVE26, ZFYVE27, ZGRF1, ZHX1, ZHX1-C8orf76, ZKSCAN2, ZKSCAN3, ZKSCAN8, ZMAT4, ZMPSTE24, ZMYM1, ZMYM2, ZMYM5, ZMYM6, ZMYND12, ZMYND8, ZNF100, ZNF101, ZNF112, ZNF117, ZNF12, ZNF121, ZNF133,
ZNF134, ZNF14, ZNF142, ZNF143, ZNF146, ZNF165, ZNF169, ZNF175, ZNF18, ZNF180, ZNF181, ZNF182, ZNF184, ZNF2, ZNF200, ZNF207, ZNF212, ZNF215, ZNF219, ZNF22, ZNF22-AS1, ZNF221, ZNF223, ZNF224, ZNF225,
ZNF226, ZNF227, ZNF23, ZNF230, ZNF233, ZNF234, ZNF235, ZNF24, ZNF248, ZNF25, ZNF253, ZNF254, ZNF260, ZNF263, ZNF264, ZNF266, ZNF271P, ZNF274, ZNF280B, ZNF280C, ZNF282, ZNF283, ZNF284, ZNF285, ZNF286B,
ZNF292, ZNF3, ZNF30, ZNF300, ZNF302, ZNF304, ZNF319, ZNF32, ZNF321P, ZNF326, ZNF331, ZNF335, ZNF337, ZNF33B, ZNF341, ZNF343, ZNF345, ZNF346, ZNF350, ZNF354A, ZNF362, ZNF37A, ZNF382, ZNF391, ZNF394,
ZNF396, ZNF397, ZNF398, ZNF408, ZNF410, ZNF414, ZNF416, ZNF420, ZNF425, ZNF426, ZNF428, ZNF429, ZNF432, ZNF436, ZNF436-AS1, ZNF438, ZNF440, ZNF441, ZNF442, ZNF443, ZNF444, ZNF446, ZNF449, ZNF45, ZNF451,
ZNF460, ZNF461, ZNF473, ZNF473CR, ZNF48, ZNF484, ZNF490, ZNF497, ZNF500, ZNF501, ZNF503, ZNF503-AS1, ZNF503-AS2, ZNF506, ZNF510, ZNF512, ZNF513, ZNF516, ZNF518A, ZNF521, ZNF524, ZNF526, ZNF527, ZNF529, ZNF530,
ZNF543, ZNF546, ZNF548, ZNF551, ZNF554, ZNF557, ZNF559, ZNF559-ZNF177, ZNF561, ZNF562, ZNF563, ZNF564, ZNF565, ZNF566, ZNF567, ZNF568, ZNF569, ZNF570, ZNF571, ZNF573, ZNF574, ZNF576, ZNF581, ZNF582, ZNF583,
ZNF585A, ZNF585B, ZNF589, ZNF592, ZNF593, ZNF594, ZNF599, ZNF606, ZNF607, ZNF613, ZNF614, ZNF615, ZNF616, ZNF620, ZNF621, ZNF622, ZNF623, ZNF624, ZNF627, ZNF628, ZNF629, ZNF639, ZNF644, ZNF646, ZNF649,
ZNF655, ZNF667, ZNF668, ZNF670, ZNF670-ZNF695, ZNF675, ZNF678, ZNF680, ZNF684, ZNF687, ZNF688, ZNF689, ZNF691, ZNF695, ZNF696, ZNF697, ZNF700, ZNF701, ZNF704, ZNF707, ZNF708, ZNF709, ZNF714, ZNF736, ZNF738,
ZNF74, ZNF740, ZNF749, ZNF750, ZNF75A, ZNF75D, ZNF76, ZNF761, ZNF764, ZNF765, ZNF767P, ZNF768, ZNF770, ZNF771, ZNF772, ZNF777, ZNF780A, ZNF780B, ZNF781, ZNF784, ZNF786, ZNF79, ZNF790, ZNF791, ZNF792,
ZNF793, ZNF799, ZNF8, ZNF805, ZNF808, ZNF81, ZNF815P, ZNF816, ZNF816-ZNF321P, ZNF823, ZNF827, ZNF829, ZNF830, ZNF837, ZNF841, ZNF843, ZNF845, ZNF846, ZNF85, ZNF850, ZNF860, ZNF862, ZNF875, ZNF878, ZNF879,
ZNF880, ZNF91, ZNF92, ZNF93, ZNFX1, ZNHIT2, ZNHIT3, ZNHIT6, ZNRD2, ZNRF3, ZRANB2, ZRANB3, ZRSR2, ZSCAN12, ZSCAN12P1, ZSCAN16, ZSCAN2, ZSCAN20, ZSCAN22, ZSCAN23, ZSCAN25, ZSCAN26, ZSCAN30, ZSCAN31, ZSCAN9,
ZSWIM1, ZSWIM2, ZSWIM5, ZSWIM6, ZSWIM7, ZUP1, ZW10, ZWILCH, ZYG11A, ZZEF1, ZZZ3
